microRNA set: KDELR2
Species: Homo sapiens
Database: miEAA, miRTarBase mature

microRNAs (12):
hsa-miR-100-5p, hsa-miR-124-3p, hsa-miR-1245b-3p, hsa-miR-19a-3p, hsa-miR-200c-5p, hsa-miR-301a-3p, hsa-miR-324-3p, hsa-miR-4501, hsa-miR-513b-3p, hsa-miR-550a-3p, hsa-miR-5683, hsa-miR-600
